Organism: Homo sapiens
Source: Enrichr library BioPlex 2017
Set type: proteins that physically interact with the named protein or belong to its complex
Resource: http://bioplex.hms.harvard.edu/

Genes (10):
AHCYL2 ARRB2 EAF1 GPR156 JMJD6 LUC7L PIP4K2A TNFRSF1A ZC3H18 ZRANB2

Gene set: NFKBIL1
